# neurotransmitter receptor localization to postsynaptic specialization membrane (GO:0099645)

Organism: Mus musculus
Source: miEAA, GO Annotations indirect mature

microRNAs (73):
- mmu-miR-466c-3p
- mmu-miR-804
- mmu-miR-362-5p
- mmu-miR-17-5p
- mmu-miR-1306-5p
- mmu-miR-511-5p
- mmu-miR-3065-5p
- mmu-miR-30e-5p
- mmu-miR-211-5p
- mmu-miR-5098
- mmu-miR-466d-3p
- mmu-miR-297a-5p
- mmu-miR-466f-3p
- mmu-miR-340-5p
- mmu-miR-1198-5p
- mmu-miR-1b-5p
- mmu-miR-1193-5p
- mmu-miR-183-5p
- mmu-miR-466d-5p
- mmu-miR-384-3p
- mmu-miR-425-5p
- mmu-miR-466a-5p
- mmu-miR-15a-5p
- mmu-miR-1192
- mmu-miR-297b-5p
- mmu-miR-3473c
- mmu-miR-466p-5p
- mmu-miR-362-3p
- mmu-miR-466b-3p
- mmu-miR-297c-5p
- mmu-miR-34b-5p
- mmu-miR-146a-3p
- mmu-miR-466e-3p
- mmu-miR-466l-5p
- mmu-miR-511-3p
- mmu-miR-592-5p
- mmu-miR-532-5p
- mmu-miR-124-3p
- mmu-miR-223-3p
- mmu-miR-466n-3p
- mmu-miR-467g
- mmu-miR-301b-3p
- mmu-miR-7b-5p
- mmu-miR-297b-3p
- mmu-miR-466k
- mmu-miR-1927
- mmu-miR-298-5p
- mmu-miR-379-5p
- mmu-miR-466m-3p
- mmu-miR-204-5p
- mmu-miR-669n
- mmu-miR-26a-5p
- mmu-miR-5101
- mmu-miR-136-5p
- mmu-miR-3098-5p
- mmu-miR-495-3p
- mmu-miR-758-3p
- mmu-miR-466e-5p
- mmu-miR-466p-3p
- mmu-miR-181a-5p
- mmu-miR-9-5p
- mmu-miR-1187
- mmu-miR-466o-3p
- mmu-miR-709
- mmu-miR-343
- mmu-miR-466i-5p
- mmu-miR-24-3p
- mmu-miR-329-3p
- mmu-miR-190a-5p
- mmu-miR-466i-3p
- mmu-miR-466a-3p
- mmu-miR-149-5p
- mmu-miR-692
